Set: MDA-MB-361
Species: Homo sapiens
Database: Enrichr library DepMap CRISPR GeneDependency CellLines 2023
Set type: genes whose CRISPR knockout reduces the fitness of a cancer cell line
Resource: https://depmap.org/

Genes (637):
ABHD15 ACACA ADPGK ADSS2 AHNAK AKIRIN1 AKT1 AKTIP ALAS1 ALDOC AMBRA1 ANAPC13 ANKRD22 AP1G2 AP1S2 APH1A ARF1 ARHGEF5 ARHGEF7 ARID4B ARMC5 ASPM ATG3 ATP5MC3 ATP5ME
ATP5PF AVPR1A AZIN1 B3GNT4 BAMBI BAP1 BCKDHB BCL2L2 BCL9L BET1 BIRC2 BIRC6 BLTP2 BLTP3A BMPR1A BOD1L1 BRAP BRAT1 BRCA1 BRIP1 BRK1 BRMS1 BRMS1L BRPF1 BSCL2
BTAF1 BTBD17 BTBD9 C11orf58 C11orf86 C12orf56 C17orf58 C19orf25 C1orf122 C1QBP C2orf68 C3orf38 C5orf15 CABP4 CACNG6 CAD CADM4 CAPZA2 CARM1 CASC3 CASKIN2 CAST CBLL1 CBLN4 CBX4
CCDC43 CCIN CCL27 CCNE2 CCNF CD300C CD300LF CDC25A CDC25B CDK2AP2 CEBPE CEP104 CEP131 CEP295 CEP350 CEP43 CEP55 CEP85 CEPT1 CETN3 CFAP97D1 CHD8 CHKA CHRM1 CHRM4
CHTF18 CHTF8 CHTOP CITED4 CKAP2L CKS2 CLK2 CLPP CLPX CMPK2 CNEP1R1 CNIH4 CNOT6L CNOT7 CNOT9 COA5 COIL COP1 CORO6 COX10 COX4I1 COX5B COX6B1 COX6C COX8A
COXFA4 CPAP CREBZF CRYBG1 CRYGD CSK CWC25 CXCL1 DDI2 DDN DICER1 DIDO1 DMRTA2 DNAI4 DNAJC19 DOT1L DPPA3 DRAP1 DRG1 DROSHA DTD2 DUSP16 DUSP22 EEF1AKMT2 EHD1
EHMT2 EIF5B ELOF1 ENDOG EPC1 EPC2 EPOP ERBB2 ERBB3 ERLIN1 ERN1 ESR1 ESRP2 EVPL EXTL2 FAAP20 FADD FAM204A FAM222B FAM50A FBLIM1 FBXL6 FBXW7 FCGR1A FERMT2
FERMT3 FLCN FLII FLRT1 FNBP1 FOXA1 FOXJ3 FOXK1 FOXM1 FOXO3B GADD45GIP1 GAREM1 GATA3 GCN1 GFM1 GGA3 GGN GGT1 GIT1 GNAI2 GNL1 GPR137C GRHL2 GRSF1 GSE1
GTF3C6 GUCA2A GZMH H1-2 H2AC25 H3-3B H4C7 HAPLN2 HAPSTR1 HBS1L HEATR3 HEATR5B HECTD1 HELZ HLA-A HLA-C HNRNPA0 HNRNPA1 HOXC13 HOXD13 HSD17B12 HSF1 HUS1 HYDIN ICE2
IFI44L IFITM2 IHO1 IL11RA IL12RB2 IL40 INPP5B INTS14 INTS15 INTS4 ISCA1 ISYNA1 ITGAV ITGB5 IWS1 JADE3 JMJD6 JOSD1 JPT1 KAT7 KATNB1 KCNJ9 KCTD10 KDM5B KDM5C
KEAP1 KIAA2013 KIF19 KIFBP KMT2B KMT2D KRAS KRT31 KRT8 KRTAP10-9 KRTAP21-1 LACTB LAMTOR4 LAMTOR5 LARP4 LARP6 LCE1B LCE1F LCE2C LDB1 LEMD3 LENG1 LENG8 LGALS9 LGI1
LHX4 LIAS LIMD2 LIN54 LIN9 LMO4 LMX1B LST1 LTB4R LTN1 MAEA MAF1 MAGOHB MANF MAP1LC3B2 MAP3K11 MAPK13 MAPK15 MAPRE1 MBTD1 MBTPS2 MCMBP MDM2 MEAF6 MED15
MED19 MED24 MED7 MELK MEN1 METTL17 METTL23 MEX3A MIB1 MICAL1 MICOS10 MIEN1 MIF4GD MNT MRGPRX1 MRPL14 MRPL17 MRPL19 MRPL28 MRPL47 MRPL58 MRPL9 MRPS27 MRPS31 MRPS6
MSL2 MTA2 MTF1 MTMR4 MTRES1 MTRF1 MUS81 MXRA7 MYBL2 MYG1 NAA38 NACA2 NADK NASP NCDN NCKAP1 NCOR2 NDUFA1 NDUFA2 NDUFA5 NDUFA6 NDUFA8 NDUFA9 NDUFAF7 NDUFB1
NDUFB2 NDUFB4 NDUFB8 NDUFS1 NDUFS2 NDUFS7 NFATC2IP NFE2L1 NFKBIE NFRKB NFYA NGLY1 NGRN NIPBL NISCH NMNAT1 NMS NPAS3 NPR2 NSUN4 NSUN5 NUFIP2 NUP58 OLFML3 OTUB1
OTUD4 PARL PARN PC PCNX3 PCSK9 PDS5A PDZD4 PDZK1 PEF1 PEX6 PGAP6 PGLYRP1 PHF20 PHF24 PHF8 PI16 PIAS1 PIGS PIGY PIK3CA PITPNM1 PLAGL2 PLEKHM1 PNISR
PNMT POGZ POLR3D POLR3G POM121 PPA2 PPARGC1B PPCS PPIH PPM1G PPP1CC PPP1R3E PPP3R1 PPP4R3A PPY PRCC PRDM10 PRKAG1 PROCA1 PRR12 PRR7 PRRC2A PSMB11 PTAR1 PTTG1
QRICH1 QRSL1 QSOX1 RAB10 RAB11A RAB4A RAB5IF RAD23B RANBP3 RANBP9 RBM10 RBM12 RBM33 RBM4B RCOR1 RCOR2 RDM1 RELA RER1 REV3L RFC1 RGL4 RHBDF1 RHBDF2 RHOD
RHOF RICTOR RILP RILPL1 RING1 RIPK3 RMND5A RNASEK RNF168 RNF170 RNPEP RPIA RPL13A RPL15 RPL21 RPL23A RPL35A RPL36A RPL6 RPL7L1 RPP25L RPS10 RPS2 RPSA RREB1
RRN3 RSPH9 RSRC2 RUNX2 SACK1C SACK1D SAMD4B SAMHD1 SAP130 SAYSD1 SCAF1 SCAND1 SCARF1 SCGB1A1 SCGB2A1 SCGB2A2 SCNM1 SCYL1 SEC62 SEL1L SEPHS1 SETD2 SETDB1 SETX SFR1
SIGMAR1 SIX1 SLC20A1 SLC25A26 SLC25A41 SLC26A8 SLC2A1 SLC38A2 SLC39A10 SLC3A2 SMARCA4 SMARCD1 SMG1 SMG8 SNRNP48 SNRPA SNRPD3 SP1 SPAG5 SPDEF SPECC1L SPRR1B SRCIN1 SREK1 SRPK1
SRRM2 SRSF9 SSBP1 SSBP3 SSH2 STK40 STRIP1 STX4 STXBP3 SUMO2 SUPT20H SUZ12 TACC1 TACC3 TADA2A TADA2B TADA3 TAF11 TAF13 TAF1D TAF6L TAFAZZIN TALDO1 TBC1D10C TBC1D22B
TBC1D7 TBX3 TCAP TCERG1 TCFL5 TEDC2 TEN1 TEX44 TFAP2B THAP3 TIAM1 TIGD3 TIMMDC1 TIPARP TLCD1 TLE5 TLN1 TM2D2 TM7SF2 TMEM167A TMEM179B TMEM94 TNFAIP1 TOB1 TOR1AIP2
TOX4 TRAF4 TRIM28 TRIM9 TSC22D2 TSPAN31 TSPYL5 TTC9C TTYH2 TUBB4B TUBE1 TUSC2 UBA6 UBAP2L UBC UBE2H UBE2O UBE2Z UBR5 UGT1A5 UQCRQ USE1 USF2 USH1G USP18
UTS2B UVRAG UXS1 VCPIP1 VPS16 VPS53 VTI1B VTN WAC WAPL WASF2 WDR26 WDR36 WDR70 WHAMM WSB2 YAP1 YIPF3 YME1L1 YPEL1 YWHAZ ZC3H13 ZFAT ZFP36L2 ZFX
ZMIZ1 ZMYND8 ZNF217 ZNF408 ZNF43 ZNF593 ZNF638 ZNF687 ZNF771 ZNRD2 ZRANB1 ZRANB2
